Organism: Bos taurus
Source: Gene Ontology annotations
Aspect: biological process
Evidence codes: IEA electronic annotation; ISS sequence or structural similarity

Genes annotated directly (3):
- COPS3 (COP9 signalosome subunit 3): involved in, IEA
- KMT5A (lysine methyltransferase 5A): involved in, ISS
- SMYD2 (SET and MYND domain containing 2): involved in, ISS

Further genes annotated to more specific terms (21):
- ANKRD1 (ankyrin repeat domain 1)
- ATR (ATR serine/threonine kinase)
- CD44 (CD44 molecule)
- CD74 (CD74 molecule)
- DDX5 (DEAD-box helicase 5)
- EEF1E1 (eukaryotic translation elongation factor 1 epsilon 1)
- ING4 (inhibitor of growth family member 4)
- KDM1A (lysine demethylase 1A)
- MARCHF7 (membrane associated ring-CH-type finger 7)
- MDM2 (MDM2 proto-oncogene)
- PLA2R1 (phospholipase A2 receptor 1)
- PMAIP1 (phorbol-12-myristate-13-acetate-induced protein 1)
- PSMD10 (proteasome 26S subunit, non-ATPase 10)
- SIRT1 (sirtuin 1)
- SNAI1 (snail family transcriptional repressor 1)
- SNAI2 (snail family transcriptional repressor 2)
- SPRED1 (sprouty related EVH1 domain containing 1)
- SPRED2 (sprouty related EVH1 domain containing 2)
- TWIST1 (twist family bHLH transcription factor 1)
- ZNF385A (zinc finger protein 385A)
- ZNHIT1 (zinc finger HIT-type containing 1)

GO term: regulation of DNA damage response, signal transduction by p53 class mediator
Any process that modulates the frequency, rate or extent of the cascade of processes induced by the cell cycle regulator phosphoprotein p53, or an equivalent protein, in response to the detection of DNA damage.
Identifier: GO:0043516
Synonyms: regulation of p53 induced by DNA damage response
Parent terms: is a regulation of cellular response to stress; is a regulation of signal transduction by p53 class mediator
Regulates: regulates DNA damage response, signal transduction by p53 class mediator
Child terms with annotated genes: positive regulation of DNA damage response, signal transduction by p53 class mediator (11); negative regulation of DNA damage response, signal transduction by p53 class mediator (10)
